CLODRONATE DISODIUM
Homo sapiens, DSigDB

Evidence: text mining of abstracts

Genes named with it (21):
- ACKR5 (atypical chemokine receptor 5): PMID 24458045, 22692455, 24005989, 22442158, 22791363, 22791363
- ATP8A2 (ATPase phospholipid transporting 8A2): PMID 19914731, 20722616, 23489421, 21497677, 23228448
- BTF3P11 (basic transcription factor 3 pseudogene 11): PMID 21305607, 23408642, 20938793, 22417074, 20420803
- CASP1 (caspase 1): PMID 23077611, 23489421, 20804833, 24222351, 22411067
- CASP3 (caspase 3): PMID 20646348, 20335614, 22417074, 24681252, 22411067
- CD68 (CD68 molecule): PMID 23492192, 23964119, 22442158, 20054868, 24667392, 21481239
- CD8A (CD8 subunit alpha): PMID 24608125, 20442871, 21178002, 24155889, 24061165, 21070202
- CSF1 (colony stimulating factor 1): PMID 21305607, 24906644, 21703406, 21703406, 20420803
- CXCL1 (C-X-C motif chemokine ligand 1): PMID 22114207, 24173217, 22822029, 22286667, 22778179, 22778179
- IFNA1 (interferon alpha 1): PMID 23065157, 25020342, 20601597, 24155889, 24797915
- IL10 (interleukin 10): PMID 20400698, 20300005, 20388633, 24492801, 25020342, 24151540
- IL1B (interleukin 1 beta): PMID 20051263, 20142564, 20142564, 20054868, 24222351
- IL6 (interleukin 6): PMID 22651847, 22651847, 24458045, 21771572, 20300005, 21352081
- INS (insulin): PMID 21795597, 21873555, 19875703, 21178002, 24127551, 23323995
- IRF6 (interferon regulatory factor 6): PMID 22479646, 20400698, 24802875, 20601597, 20804833
- ITGB2 (integrin subunit beta 2): PMID 22110592, 23355893, 20601597, 22286667, 23821353, 24061165
- MMP9 (matrix metallopeptidase 9): PMID 20053982, 23579773, 24023941, 23703386, 22220769, 22220769
- PTH (parathyroid hormone): PMID 20449570, 24406853, 24406853, 20420803, 19957165, 21542947
- TNF (tumor necrosis factor): PMID 20739085, 21372301, 20145121, 20145121, 23072833, 23898371
- TRAPPC9 (trafficking protein particle complex subunit 9): PMID 21854752, 24307236, 21970817, 21873555, 25020342, 21463341
- VEGFA (vascular endothelial growth factor A): PMID 21372301, 20145121, 24202320, 22932121, 20142563, 19569175
